Gene set: leukopenia
Species: Homo sapiens
Database: Harmonizome dataset GWASdb SNP-Phenotype Associations
Description: decrease in no. of leukocytes (Experimental Factor Ontology, EFO_0004233)
Link: http://jjwanglab.org/gwasdb/gwasdb2/gwasdb2/go_trait/HP:0001882
Set type: phenotype
Association: gene-phenotype associations by manual GWAS curation
Measurement: genetic association by data aggregation from genome-wide association and other genetic association studies

Genes (376):
MCPH1, FGD6, TNFRSF1A, ARHGAP44, EBF1, DAB2IP, PRTG, LRRC8B, GPC5, SLC13A1, ESRRG, MATN2, SPEF2, ZNF536, PDE4D, SCARA5, ALPK1, ULK3, LRIG1, ALPK3, HS3ST2, ARHGAP18, LOC100129620, OSBP2, ADAMTS18,
FTCDNL1, FLNB, WLS, CRYL1, GAS7, ATP6V1G3, CSMD1, ERGIC1, KAZN, VAV3, DENND1C, MACC1, AKNAD1, ALPL, GRM7, CHODL, NCOR2, ANK3, TOM1, PRKN, CNTNAP2, CNTNAP5, CASC15, MIR100HG, PCSK6,
CTNNA2, ADAM23, LHPP, ASTN2, PLCG2, LDLRAD3, PTBP3, ZNF486, DACH1, C12orf42, SYN3, ARHGEF28, SHLD1, TNS1, BMPER, TMEM131L, RDH10, C13orf42, VEPH1, MAPK4, GPR158, ARMC9, DOK6, TACR3, CCSER1,
BEST3, COL4A2, SLIT3, CELF3, KCNMB2, LARGE1, POLE4, UTP6, SPTLC3, SPAG16, RBMS1, TEX2, ZNF365, TRHDE, TRPV4, ARB2A, RASSF5, SPATA13, TECPR1, CDH4, GAS2, AGBL4, LOC100287651, ACOXL, ME3,
TMCO4, ERC1, C9orf153, NLRC4, SLC30A6, PTPRE, THSD4, NAV1, PRKCZ, AGAP1, IKZF1, TNS3, MSH3, RD3, ATF3, PTPRD, RABGAP1L, TEKTL1, LCP1, ZNF473, ABCA10, RNF220, FOXJ3, INSC, SORBS2,
CDH13, ITGAL, PDZD2, SLC8A1, CSMD2, WWOX, GPX6, SNX7, ESR1, ZNF91, ITGB5, CCDC3, ZDHHC2, ARHGEF10, LOC100128988, FHDC1, ZFP3, XYLT1, SHCBP1, DLG2, SFMBT2, FOXN3, IRAK2, EYS, NCKAP5,
LINC01551, BSPRY, TRPV2, OR52E4, LRRC4C, CDHR2, PCDH15, FSTL5, IQGAP2, CENPO, CLDN10, MB21D2, COL14A1, N4BP1, ANKIB1, TMEM221, ROBO2, NKAIN2, PPP2R2B, KCNH6, CA10, DNMT3A, KHDRBS3, ABCC3, ARHGAP15,
PREX2, MICU1, MDN1, ALPK2, THSD7A, PCDH9, RGS22, RTN4RL1, EIF4E3, CRIM1, BCAS3, AAA1, PCP4, SNRNP70, TMEM132C, THRB, AKAP9, LRRC66, DIAPH3, ASB2, SHISA9, SCAMP2, LOC339166, NRROS, KCNQ5,
LAMA2, ARHGEF18, IFI44L, GPX5, PPAT, NHERF1, VWF, GFRA1, ACTR3, TYR, PRMT8, PLCB1, STXBP5, TNFRSF18, DIRC3, FAM162A, NAV2, ASIC2, MCOLN2, SLC29A1, CPQ, CDCA7L, COX7B2, TACR1, TAF1B,
PTPRN2, CHMP2B, TNRC18, BRD2, DCC, RGSL1, VRK3, C10orf90, TRAPPC8, EPS8L2, PKHD1, DLGAP1, PLEKHD1, EPHA4, SOX2-OT, WDFY4, PREP, C9orf72, NUP93, FGF1, LINC02389, KAT6B, TBC1D22A, ADGRA2, COPZ1,
LBP, MAML2, FGD4, DDAH1, TENM2, CPA6, SGCZ, CTIF, PRUNE2, NAT9, HS6ST3, GRIK2, TMPRSS4, RBFOX3, KCNB2, WNT7A, CSF1R, ABCG1, AKAP6, TRPM8, ZNF582, MYRIP, LOC100128554, NALF1, KYNU,
MTPAP, ZNF608, MMP14, ADCY10, MRPL14, TAF8, ATXN3, GPC6, RASGRP1, STPG4, EOGT, AKAP13, RAMP1, MDH1, TNR, GABRB3, PPP2R2C, GRK5, RDX, LIPC, ANO2, RORC, PDGFC, CBY2, DSCAM,
ANKFN1, GNA14, ARID1B, BTRC, CRBN, HECW1, NTRK3, PHF24, DISC1, HK1, SETX, GFRA2, RFX2, DNAH5, SORCS2, SDK2, PREPL, SAXO1, JAKMIP1, RPGRIP1, FCAMR, DNAH14, PKN1, GABRA4, CRHR1,
MPI, FAM219B, FAM13C, LOC284395, MORN1, SLC39A11, RIMBP2, SGCB, DENND1A, NRDC, ARHGAP17, PLEKHA8P1, FOXH1, ZFTRAF1, BLK, DPYD, USP28, TRIM21, MCU, PDE1C, NRCAM, PRTFDC1, WNT3, MYOM2, PEBP4,
PPFIA2, EFCAB13, TMEM229B, PAFAH1B1, GLRA3, ABCC4, NCOA4, TSPAN5, PSD3, DNMT3B, C10orf88, PLSCR4, TNNT3, RCVRN, UGT1A1, CPNE8, CNTN5, KCNJ3, RORA, EGFR, LPCAT1, DPEP1, SBF2, POU6F2, RMDN2,
ATRN
